Compound: GW396574X
Species: Homo sapiens
Database: Probes & Drugs

Targets (7):
- CDK1 (cyclin dependent kinase 1): biochemical pActivity 7.82
- CDK16 (cyclin dependent kinase 16): inhibitor; biochemical pActivity 6.11
- CDK2 (cyclin dependent kinase 2): inhibitor; biochemical pActivity 6.44
- NUAK1 (NUAK family kinase 1): inhibitor; biochemical pActivity 6.27
- NUAK2 (NUAK family kinase 2): inhibitor; biochemical pActivity 5.97
- STK3 (serine/threonine kinase 3): inhibitor; biochemical pActivity 5.83
- STK4 (serine/threonine kinase 4): inhibitor; biochemical pActivity 5.88
